DNA metabolic process
Candida parapsilosis CDC317, Gene Ontology annotations

Any cellular metabolic process involving deoxyribonucleic acid. This is one of the two main types of nucleic acid, consisting of a long, unbranched macromolecule formed from one, or more commonly, two, strands of linked deoxyribonucleotides.

Identifier: GO:0006259
Synonyms: cellular DNA metabolism; DNA metabolism
Parent terms: is a nucleic acid metabolic process
Child terms with annotated genes: telomere maintenance (7); DNA double-strand break processing (2); DNA strand displacement (1); DNA replication (67); DNA replication initiation (13); DNA replication termination (1); DNA repair (74); base-excision repair, AP site formation (2); DNA damage tolerance (6); DNA catabolic process (1); DNA recombination (35); DNA strand elongation (14); mitochondrial DNA metabolic process (3); DNA replication, Okazaki fragment processing (3); meiotic DNA double-strand break formation (2); DNA strand invasion (3); maintenance of DNA repeat elements (5); DNA-templated DNA replication maintenance of fidelity (18); DNA biosynthetic process (7)
Aspect: biological process
Evidence codes: IEA electronic annotation

Genes annotated directly (1):
- SPO11 (Spo11p): acts upstream of or within, IEA

Further genes annotated to more specific terms (134):
- ADAEC (Adaecp)
- APN1 (DNA-(apurinic or apyrimidinic site) lyase)
- APN2 (DNA-(apurinic or apyrimidinic site) lyase)
- CAC2 (Cac2p)
- CAS1 (ATP-dependent DNA helicase)
- CDC28 (cyclin-dependent serine/threonine-protein kinase)
- CDC45 (DNA replication initiation factor)
- CDC46 (MCM DNA helicase complex subunit)
- CDC47 (DNA replication licensing factor MCM7)
- CDC54 (MCM DNA helicase complex subunit)
- CDC6 (AAA family ATPase)
- CDC7 (serine/threonine protein kinase)
- CPAR2_100170 (DNA primase subunit)
- CPAR2_101090 (uncharacterized protein)
- CPAR2_101630 (mismatch-specific DNA-glycosylase)
- CPAR2_102180 (uncharacterized protein)
- CPAR2_102310 (DNA ligase (ATP))
- CPAR2_102620 (uncharacterized protein)
- CPAR2_102960 (uncharacterized protein)
- CPAR2_106370 (DNA cross-link repair protein PSO2)
- CPAR2_107540 (uncharacterized protein)
- CPAR2_108630 (ssDNA-dependent ATPase)
- CPAR2_109960 (origin recognition complex subunit 6)
- CPAR2_200750 (uncharacterized protein)
- CPAR2_203820 (uncharacterized protein)
- CPAR2_204230 (multifunctional nuclease)
- CPAR2_204410 (uncharacterized protein)
- CPAR2_205410 (origin recognition complex subunit 5)
- CPAR2_205740 (E2 SUMO-conjugating protein)
- CPAR2_206120 (uncharacterized protein)
- CPAR2_206520 (uncharacterized protein)
- CPAR2_206860 (chromatin-binding protein)
- CPAR2_208640 (DNA-directed DNA polymerase alpha subunit)
- CPAR2_213440 (DNA helicase)
- CPAR2_213880 (uncharacterized protein)
- CPAR2_214110 (TFIIH/NER complex subunit)
- CPAR2_301080 (uncharacterized protein)
- CPAR2_302400 (methylated-DNA--protein-cysteine methyltransferase)
- CPAR2_303960 (E2 ubiquitin-conjugating protein)
- CPAR2_400080 (uncharacterized protein)
- CPAR2_400330 (MutS family protein)
- CPAR2_402350 (translocase)
- CPAR2_404610 (uracil-DNA glycosylase)
- CPAR2_405610 (DNA helicase)
- CPAR2_406290 (serine/threonine protein kinase)
- CPAR2_406980 (DNA-3-methyladenine glycosylase II)
- CPAR2_407820 (origin recognition complex subunit 2)
- CPAR2_501470 (deoxycytidyl transferase)
- CPAR2_502510 (uncharacterized protein)
- CPAR2_603660 (uncharacterized protein)
- CPAR2_700330 (ATP-dependent 3'-5' DNA helicase)
- CPAR2_800580 (uncharacterized protein)
- CPAR2_800790 (MutS family protein)
- CPAR2_802060 (uncharacterized protein)
- CPAR2_802180 (uncharacterized protein)
- CPAR2_803660 (uncharacterized protein)
- CPAR2_807480 (DNA topoisomerase 3)
- CPAR2_807940 (E3 ubiquitin-protein ligase)
- CPAR2_808180 (uncharacterized protein)
- CSM3 (Csm3p)
- CTF18 (Ctf18p)
- DDC1 (Ddc1p)
- DLH1 (recombinase)
- DNA2 (bifunctional ATP-dependent DNA helicase/ssDNA endodeoxyribonuclease)
- DPB2 (DNA polymerase epsilon noncatalytic subunit)
- ESC4 (Esc4p)
- FPG1 (Fpg1p)
- HYS2 (DNA-directed DNA polymerase delta subunit)
- LIG4 (DNA ligase (ATP))
- MCM2 (MCM DNA helicase complex subunit)
- MCM3 (MCM DNA helicase complex subunit)
- MCM6 (MCM DNA helicase complex subunit)
- MEC1 (protein kinase)
- MGM101 (Mgm101p)
- MIP1
- MMS21 (SUMO ligase)
- MMS22 (Mms22p)
- MPH1 (3'-5' DNA helicase)
- MRE11 (MRX complex nuclease subunit)
- MSH2 (mismatch repair ATPase)
- MSH3 (mismatch repair protein)
- MSH6 (mismatch repair ATPase)
- NTG1 (bifunctional N-glycosylase/AP lyase)
- OGG1 (8-oxoguanine glycosylase)
- ORC1 (origin recognition complex subunit 1)
- ORC3 (origin recognition complex subunit 3)
- ORC4 (origin recognition complex subunit 4)
- PIF1 (DNA helicase)
- PMS1 (ATP-binding mismatch repair protein)
- POL1 (DNA-directed DNA polymerase alpha catalytic subunit)
- POL2 (DNA polymerase epsilon catalytic subunit)
- POL3 (DNA-directed DNA polymerase delta)
- POL30 (proliferating cell nuclear antigen)
- POL32 (DNA polymerase delta subunit)
- PRI2 (DNA primase subunit)
- PSF1 (DNA replication protein)
- PSF2 (DNA replication protein)
- PSF3 (DNA replication protein)
- RAD1 (ssDNA endodeoxyribonuclease)
- RAD10 (Rad10p)
- RAD14 (Rad14p)
- RAD16 (DNA repair protein)
- RAD18 (E3 ubiquitin-protein ligase)
- RAD2 (ssDNA endodeoxyribonuclease)
- RAD23 (Rad23p)
- RAD32 (DNA-directed DNA polymerase eta)
- RAD50 (MRX complex DNA-binding subunit)
- RAD51 (recombinase)
- RAD52 (recombinase)
- RAD54 (DNA-dependent ATPase)
- RAD59 (Rad59p)
- RAD7 (UV-damaged DNA-binding protein)
- REV3 (Rev3p)
- RFA1 (replication factor A subunit protein)
- RFA2 (Rfa2p)
- RFC1 (replication factor C subunit 1)
- RFC2 (replication factor C subunit 2)
- RFC3 (replication factor C subunit 3)
- RFC4 (replication factor C subunit 4)
- RFC5 (replication factor C subunit 5)
- RNH35 (ribonuclease H2 catalytic subunit)
- RNR1 (ribonucleotide-diphosphate reductase subunit)
- RNR3 (Rnr3p)
- RPN10 (proteasome regulatory particle base subunit)
- SGS1 (ATP-dependent DNA helicase)
- SKP1 (SCF ubiquitin ligase subunit)
- SMC5 (DNA repair ATPase)
- SMC6 (DNA repair protein)
- SMT3 (SUMO family protein)
- TBF1 (Tbf1p)
- TEL1 (DNA-binding protein kinase)
- TEN1 (Ten1p)
- TOP2 (DNA topoisomerase 2)
- YBL053 (Ybl053p)
